# BRCA1

Organism: Homo sapiens
Source: miEAA, TransmiR Transcription factors precursor

microRNAs (249):
hsa-mir-5696, hsa-mir-3136, hsa-mir-4522, hsa-mir-3193, hsa-mir-4470, hsa-mir-16-1, hsa-mir-6505, hsa-mir-4721, hsa-mir-589, hsa-mir-23b, hsa-mir-22, hsa-mir-6875, hsa-mir-4723, hsa-mir-7111, hsa-mir-6797, hsa-mir-4804, hsa-mir-1244-1, hsa-mir-4660, hsa-mir-6869, hsa-mir-1248, hsa-mir-4757, hsa-mir-4534, hsa-mir-6081, hsa-mir-10393, hsa-mir-6783,
hsa-mir-3620, hsa-mir-4644, hsa-mir-125b-1, hsa-mir-3121, hsa-mir-5094, hsa-mir-3140, hsa-mir-663a, hsa-mir-99b, hsa-mir-3199-2, hsa-mir-8072, hsa-mir-3162, hsa-mir-4657, hsa-mir-5001, hsa-mir-21, hsa-mir-6834, hsa-mir-1234, hsa-mir-544b, hsa-mir-3677, hsa-mir-6877, hsa-mir-4645, hsa-mir-5091, hsa-mir-1277, hsa-mir-3667, hsa-mir-10526, hsa-mir-614,
hsa-mir-1184-1, hsa-mir-943, hsa-mir-4521, hsa-mir-6719, hsa-mir-1914, hsa-mir-6807, hsa-mir-4706, hsa-let-7a-2, hsa-mir-4730, hsa-mir-155, hsa-mir-146b, hsa-mir-339, hsa-mir-548l, hsa-mir-5706, hsa-mir-1908, hsa-mir-4263, hsa-mir-15a, hsa-mir-1289-1, hsa-mir-4795, hsa-mir-4646, hsa-mir-2278, hsa-mir-6755, hsa-mir-4512, hsa-mir-1233-2, hsa-mir-6803,
hsa-mir-555, hsa-mir-4482, hsa-mir-601, hsa-mir-3655, hsa-mir-4438, hsa-mir-8077, hsa-mir-588, hsa-mir-10394, hsa-mir-340, hsa-mir-629, hsa-mir-4440, hsa-mir-562, hsa-mir-1180, hsa-mir-9851, hsa-mir-658, hsa-mir-30e, hsa-mir-4677, hsa-mir-4258, hsa-mir-205, hsa-mir-4295, hsa-mir-29c, hsa-mir-5009, hsa-mir-3202-1, hsa-mir-4648, hsa-mir-1322,
hsa-mir-940, hsa-mir-1843, hsa-mir-6743, hsa-mir-7114, hsa-mir-3143, hsa-mir-2909, hsa-mir-3157, hsa-mir-3124, hsa-mir-3173, hsa-mir-499a, hsa-mir-4999, hsa-mir-30c-1, hsa-mir-647, hsa-mir-4515, hsa-mir-3146, hsa-mir-7150, hsa-mir-32, hsa-mir-12117, hsa-mir-4458, hsa-mir-3144, hsa-mir-4467, hsa-mir-6873, hsa-mir-1271, hsa-mir-664a, hsa-mir-6732,
hsa-mir-4485, hsa-mir-6806, hsa-mir-3661, hsa-mir-6789, hsa-mir-2467, hsa-mir-6752, hsa-mir-4442, hsa-mir-4651, hsa-mir-5581, hsa-mir-3942, hsa-mir-3944, hsa-mir-4720, hsa-mir-548o-2, hsa-mir-6751, hsa-mir-1236, hsa-mir-4642, hsa-mir-6848, hsa-mir-3177, hsa-mir-3165, hsa-mir-6831, hsa-mir-3648-2, hsa-mir-583, hsa-mir-6766, hsa-mir-4750, hsa-mir-4738,
hsa-mir-6847, hsa-mir-4523, hsa-mir-939, hsa-mir-1288, hsa-mir-4779, hsa-mir-6740, hsa-mir-4638, hsa-mir-6804, hsa-mir-6820, hsa-mir-3611, hsa-mir-3184, hsa-mir-4733, hsa-let-7f-2, hsa-mir-3130-2, hsa-mir-6849, hsa-mir-3192, hsa-mir-3912, hsa-mir-5697, hsa-mir-146a, hsa-mir-4690, hsa-mir-4751, hsa-mir-6764, hsa-mir-4448, hsa-mir-1227, hsa-mir-423,
hsa-mir-4754, hsa-mir-5006, hsa-mir-4530, hsa-mir-760, hsa-mir-27b, hsa-mir-4734, hsa-mir-4727, hsa-mir-6895, hsa-mir-661, hsa-mir-29b-2, hsa-mir-3662, hsa-mir-1290, hsa-mir-12119, hsa-mir-4756, hsa-mir-548aw, hsa-mir-1255b-2, hsa-mir-4498, hsa-mir-4695, hsa-mir-6841, hsa-mir-10392, hsa-mir-151a, hsa-mir-4655, hsa-mir-3646, hsa-mir-24-1, hsa-mir-10396a,
hsa-mir-3153, hsa-mir-6739, hsa-mir-8075, hsa-mir-623, hsa-mir-15b, hsa-mir-4453, hsa-mir-1278, hsa-mir-4726, hsa-mir-12136, hsa-mir-152, hsa-mir-1181, hsa-mir-933, hsa-mir-7-1, hsa-mir-6826, hsa-mir-611, hsa-mir-6850, hsa-mir-4441, hsa-mir-626, hsa-mir-4767, hsa-mir-3175, hsa-mir-30a, hsa-mir-6747, hsa-mir-5090, hsa-mir-659, hsa-mir-1226,
hsa-mir-1304, hsa-mir-6878, hsa-mir-6780b, hsa-mir-6514, hsa-mir-558, hsa-mir-6799, hsa-mir-1471, hsa-mir-6894, hsa-mir-16-2, hsa-mir-625, hsa-mir-3678, hsa-mir-6857, hsa-mir-590, hsa-mir-6802, hsa-mir-3610, hsa-mir-3198-2, hsa-mir-100, hsa-mir-128-1, hsa-mir-98, hsa-mir-5087, hsa-mir-3122, hsa-mir-593, hsa-mir-6501, hsa-mir-320b-2
